Set: EFE184 ENDOMETRIUM
Species: Homo sapiens
Database: Enrichr library Cancer Cell Line Encyclopedia
Set type: genes highly expressed in a cancer cell line relative to other lines
Resource: https://portals.broadinstitute.org/ccle/home

Genes (116):
- ADM2 (adrenomedullin 2)
- AKAP3 (A-kinase anchoring protein 3)
- ALKAL2 (ALK and LTK ligand 2)
- ANKRD2 (ankyrin repeat domain 2)
- APOL5 (apolipoprotein L5)
- AQP7 (aquaporin 7)
- ATP8A2 (ATPase phospholipid transporting 8A2)
- AVPR2 (arginine vasopressin receptor 2)
- C10orf53 (chromosome 10 open reading frame 53)
- C20orf141 (chromosome 20 open reading frame 141)
- CA3 (carbonic anhydrase 3)
- CACNG6 (calcium voltage-gated channel auxiliary subunit gamma 6)
- CAMKK1 (calcium/calmodulin dependent protein kinase kinase 1)
- CARD9 (caspase recruitment domain family member 9)
- CCDC198 (coiled-coil domain containing 198)
- CCDC83 (coiled-coil domain containing 83)
- CCL20 (C-C motif chemokine ligand 20)
- CCM2L (CCM2 like scaffold protein)
- CDHR1 (cadherin related family member 1)
- CFB (complement factor B)
- CHST8 (carbohydrate sulfotransferase 8)
- CIROZ (ciliated left-right organizer protein containing ZP-N domains)
- CLBA1 (clathrin binding box of aftiphilin containing 1)
- CLDN16 (claudin 16)
- CLEC4E (C-type lectin domain family 4 member E)
- CNGB1 (cyclic nucleotide gated channel subunit beta 1)
- COLEC10 (collectin subfamily member 10)
- CORO6 (coronin 6)
- CR2 (complement C3d receptor 2)
- CXCL5 (C-X-C motif chemokine ligand 5)
- CXCL6 (C-X-C motif chemokine ligand 6)
- DBNDD1 (dysbindin domain containing 1)
- DCAF12L1 (DDB1 and CUL4 associated factor 12 like 1)
- DEFB118 (defensin beta 118)
- DRC10 (dynein regulatory complex subunit 10)
- EXOC3L4 (exocyst complex component 3 like 4)
- FGF18 (fibroblast growth factor 18)
- FLJ35024
- FOLR3 (folate receptor gamma)
- GPR143 (G protein-coupled receptor 143)
- HGC6.3 (uncharacterized LOC100128124)
- HOXB1 (homeobox B1)
- IDO1 (indoleamine 2,3-dioxygenase 1)
- IL34 (interleukin 34)
- IL4I1 (interleukin 4 induced 1)
- INHBE (inhibin subunit beta E)
- KCNH4 (potassium voltage-gated channel subfamily H member 4)
- KCNS1 (potassium voltage-gated channel modifier subfamily S member 1)
- KIRREL3-AS3 (KIRREL3 antisense RNA 3)
- LCN1 (lipocalin 1)
- LHX1 (LIM homeobox 1)
- LINC00113 (long independently transcribed non-coding RNA 113)
- LINC01547 (long independently transcribed non-coding RNA 1547)
- LOC100129935 (galectin 14 pseudogene)
- LOC100130987 (uncharacterized LOC100130987)
- LOC100131366
- LOC100268168
- LOC100505906
- LOC100506021
- LOC100506059
- LOC100506125
- LOC100506247
- LOC100506319
- LOC100506498
- LOC100506502
- LOC100506696
- LOC100507218
- LOC100507421
- LOC100507540
- LOC100652965
- LOC151171
- LOC338579
- LOC388882
- LOC440028
- LOC440981
- LOC645355
- LRRN4 (leucine rich repeat neuronal 4)
- MAB21L3 (mab-21 like 3)
- MACROD2 (mono-ADP ribosylhydrolase 2)
- MAL (mal, T cell differentiation protein (MAL blood group))
- MMP24 (matrix metallopeptidase 24)
- NALF2 (NALCN channel auxiliary factor 2)
- NEURL2 (neuralized E3 ubiquitin protein ligase 2)
- NEURL3 (neuralized E3 ubiquitin protein ligase 3)
- NIPAL4 (NIPA like domain containing 4)
- NPR1 (natriuretic peptide receptor 1)
- OPRPN (opiorphin prepropeptide)
- PDE1B (phosphodiesterase 1B)
- PDE6A (phosphodiesterase 6A)
- PDZK1IP1 (PDZK1 interacting protein 1)
- PICSAR (P38 inhibited cutaneous squamous cell carcinoma associated lincRNA)
- PLEKHM2 (pleckstrin homology and RUN domain containing M2)
- PTCH2 (patched 2)
- PXDNL (peroxidasin like)
- RAPGEF3 (Rap guanine nucleotide exchange factor 3)
- RSPO4 (R-spondin 4)
- SEMA6C (semaphorin 6C)
- SHISA9 (shisa family member 9)
- SLC17A3 (solute carrier family 17 member 3)
- SLC25A34 (solute carrier family 25 member 34)
- SLC28A2 (solute carrier family 28 member 2)
- SLC34A2 (solute carrier family 34 member 2)
- SOX17 (SRY-box transcription factor 17)
- SPATA31G1 (SPATA31 subfamily G member 1)
- SPOCK2 (SPARC (osteonectin), cwcv and kazal like domains proteoglycan 2)
- SPON1 (spondin 1)
- SPX (spexin hormone)
- THBS3 (thrombospondin 3)
- TMIE (transmembrane inner ear)
- TPRA1 (transmembrane protein adipocyte associated 1)
- TRAV30 (T cell receptor alpha variable 30)
- TREML1 (triggering receptor expressed on myeloid cells like 1)
- TSPAN16 (tetraspanin 16)
- TULP2 (TUB like protein 2)
- VNN1 (vanin 1)
- ZNF556 (zinc finger protein 556)
